Organism: Homo sapiens
Source: miEAA, GO Annotations indirect mature

microRNAs (670):
hsa-miR-4710, hsa-miR-3173-3p, hsa-miR-5692b, hsa-miR-4510, hsa-miR-3185, hsa-miR-6858-5p, hsa-miR-4478, hsa-miR-6838-5p, hsa-miR-34c-5p, hsa-miR-559, hsa-miR-4252, hsa-let-7e-5p, hsa-miR-449b-5p, hsa-miR-151b, hsa-miR-7703, hsa-miR-3936, hsa-miR-138-1-3p, hsa-miR-29a-5p, hsa-miR-6721-5p, hsa-miR-4257, hsa-miR-302c-5p, hsa-miR-362-3p, hsa-miR-6887-3p, hsa-miR-146a-5p, hsa-miR-548y,
hsa-miR-8089, hsa-miR-4500, hsa-miR-4731-3p, hsa-miR-7155-5p, hsa-miR-6077, hsa-miR-575, hsa-miR-548e-5p, hsa-miR-192-5p, hsa-miR-24-3p, hsa-miR-4277, hsa-miR-6715b-5p, hsa-miR-3619-5p, hsa-miR-548ay-5p, hsa-miR-6758-5p, hsa-miR-363-5p, hsa-miR-4742-3p, hsa-miR-7153-5p, hsa-miR-423-5p, hsa-miR-3689b-3p, hsa-miR-6134, hsa-miR-6799-5p, hsa-miR-627-3p, hsa-miR-5692a, hsa-miR-4651, hsa-miR-15a-5p,
hsa-miR-2114-5p, hsa-miR-219b-3p, hsa-miR-6867-3p, hsa-miR-490-3p, hsa-miR-548n, hsa-miR-384, hsa-miR-4762-3p, hsa-miR-4701-3p, hsa-miR-485-5p, hsa-miR-4791, hsa-miR-3942-3p, hsa-miR-2682-5p, hsa-miR-548ap-5p, hsa-miR-3180-5p, hsa-miR-520g-3p, hsa-miR-6079, hsa-miR-4786-5p, hsa-miR-4657, hsa-miR-7107-5p, hsa-miR-3132, hsa-miR-6512-3p, hsa-miR-484, hsa-miR-6834-5p, hsa-miR-4775, hsa-miR-10b-3p,
hsa-miR-4756-5p, hsa-miR-6766-5p, hsa-miR-6848-3p, hsa-miR-7106-5p, hsa-miR-298, hsa-miR-4270, hsa-miR-4703-5p, hsa-miR-4755-5p, hsa-miR-7113-3p, hsa-miR-6127, hsa-miR-5004-5p, hsa-miR-26b-5p, hsa-miR-4768-5p, hsa-miR-608, hsa-miR-1976, hsa-let-7f-2-3p, hsa-miR-7975, hsa-miR-5193, hsa-miR-6845-5p, hsa-miR-216a-3p, hsa-miR-520f-5p, hsa-miR-1185-2-3p, hsa-miR-5194, hsa-miR-140-3p, hsa-miR-4803,
hsa-miR-4271, hsa-miR-4690-3p, hsa-miR-4764-3p, hsa-miR-670-3p, hsa-miR-6739-5p, hsa-miR-6507-5p, hsa-miR-4673, hsa-miR-6756-5p, hsa-miR-30c-1-3p, hsa-miR-6873-5p, hsa-miR-646, hsa-miR-320a-3p, hsa-miR-6894-5p, hsa-miR-124-3p, hsa-miR-183-3p, hsa-miR-548b-5p, hsa-miR-3135b, hsa-miR-3160-3p, hsa-miR-9500, hsa-let-7d-5p, hsa-miR-769-5p, hsa-miR-6734-5p, hsa-miR-548t-3p, hsa-miR-454-5p, hsa-miR-152-5p,
hsa-miR-1252-5p, hsa-miR-197-5p, hsa-miR-593-5p, hsa-miR-34b-3p, hsa-miR-510-5p, hsa-miR-4450, hsa-miR-548ap-3p, hsa-miR-4695-5p, hsa-miR-548w, hsa-miR-5699-5p, hsa-miR-497-5p, hsa-miR-877-3p, hsa-miR-4793-3p, hsa-miR-519d-3p, hsa-miR-503-5p, hsa-miR-1294, hsa-miR-922, hsa-miR-4287, hsa-miR-548c-3p, hsa-miR-633, hsa-miR-6812-5p, hsa-miR-1245b-3p, hsa-miR-6808-5p, hsa-miR-656-3p, hsa-miR-940,
hsa-miR-766-5p, hsa-miR-4667-5p, hsa-miR-6132, hsa-miR-6776-5p, hsa-miR-5196-5p, hsa-miR-3928-3p, hsa-miR-5000-5p, hsa-miR-6891-5p, hsa-miR-299-3p, hsa-miR-4446-5p, hsa-miR-25-3p, hsa-miR-3941, hsa-miR-7853-5p, hsa-miR-433-5p, hsa-miR-548h-5p, hsa-miR-32-5p, hsa-miR-512-5p, hsa-miR-342-3p, hsa-miR-4672, hsa-miR-548l, hsa-miR-6088, hsa-miR-6796-5p, hsa-miR-5706, hsa-miR-6509-3p, hsa-miR-3652,
hsa-miR-17-5p, hsa-miR-3191-5p, hsa-miR-98-5p, hsa-miR-526b-3p, hsa-miR-539-5p, hsa-miR-95-5p, hsa-miR-5588-3p, hsa-miR-466, hsa-miR-92a-3p, hsa-miR-519e-5p, hsa-miR-4253, hsa-miR-1914-3p, hsa-miR-449c-5p, hsa-miR-379-3p, hsa-miR-106a-3p, hsa-miR-218-5p, hsa-miR-4739, hsa-miR-548av-5p, hsa-let-7g-5p, hsa-miR-6811-5p, hsa-miR-4684-3p, hsa-miR-214-3p, hsa-miR-411-3p, hsa-miR-4665-3p, hsa-miR-3925-5p,
hsa-miR-548c-5p, hsa-miR-3920, hsa-miR-301a-5p, hsa-miR-665, hsa-miR-5197-5p, hsa-miR-3180, hsa-miR-548ac, hsa-miR-4725-3p, hsa-miR-377-5p, hsa-miR-5197-3p, hsa-miR-6129, hsa-miR-6762-5p, hsa-miR-4719, hsa-miR-3714, hsa-miR-520c-5p, hsa-miR-526b-5p, hsa-miR-5571-5p, hsa-miR-6819-5p, hsa-miR-548az-5p, hsa-miR-3973, hsa-miR-6849-3p, hsa-miR-4328, hsa-miR-16-5p, hsa-miR-4483, hsa-let-7c-5p,
hsa-miR-6828-5p, hsa-miR-4493, hsa-miR-6133, hsa-miR-4451, hsa-miR-1908-3p, hsa-miR-6757-3p, hsa-miR-4430, hsa-miR-222-3p, hsa-miR-661, hsa-miR-301b-5p, hsa-miR-3611, hsa-miR-181b-5p, hsa-miR-526a-5p, hsa-miR-5002-3p, hsa-miR-6736-5p, hsa-miR-4676-5p, hsa-miR-6126, hsa-miR-381-3p, hsa-miR-6130, hsa-miR-558, hsa-miR-875-3p, hsa-miR-3685, hsa-miR-3131, hsa-miR-1298-3p, hsa-miR-6780b-5p,
hsa-miR-3153, hsa-miR-548au-3p, hsa-miR-6805-5p, hsa-miR-98-3p, hsa-miR-30b-3p, hsa-miR-425-3p, hsa-miR-4524a-5p, hsa-miR-4522, hsa-miR-640, hsa-miR-3144-5p, hsa-miR-122-5p, hsa-miR-4472, hsa-miR-589-5p, hsa-miR-182-5p, hsa-miR-6737-5p, hsa-miR-4635, hsa-miR-519b-5p, hsa-miR-4329, hsa-miR-5191, hsa-miR-335-3p, hsa-miR-6777-3p, hsa-miR-3617-3p, hsa-miR-4303, hsa-miR-4652-5p, hsa-miR-493-3p,
hsa-miR-146b-5p, hsa-miR-508-5p, hsa-miR-3976, hsa-miR-1249-5p, hsa-miR-3664-5p, hsa-miR-181c-5p, hsa-miR-6825-5p, hsa-miR-1260a, hsa-miR-5011-5p, hsa-miR-4684-5p, hsa-miR-3150b-3p, hsa-miR-6884-5p, hsa-miR-101-3p, hsa-miR-22-3p, hsa-miR-5006-3p, hsa-miR-185-3p, hsa-miR-3065-3p, hsa-miR-188-3p, hsa-miR-1185-1-3p, hsa-miR-548ad-5p, hsa-miR-6843-3p, hsa-miR-671-5p, hsa-miR-636, hsa-miR-1260b, hsa-miR-6817-3p,
hsa-miR-128-3p, hsa-miR-34b-5p, hsa-miR-1252-3p, hsa-miR-548ak, hsa-miR-4491, hsa-miR-6500-3p, hsa-miR-548k, hsa-miR-1245a, hsa-miR-7162-3p, hsa-miR-6086, hsa-miR-3612, hsa-miR-340-3p, hsa-miR-4452, hsa-miR-548j-5p, hsa-miR-342-5p, hsa-miR-552-5p, hsa-miR-937-5p, hsa-miR-6888-5p, hsa-miR-4514, hsa-miR-3929, hsa-miR-488-5p, hsa-miR-4282, hsa-miR-1224-5p, hsa-miR-6788-5p, hsa-miR-548i,
hsa-miR-3689a-3p, hsa-miR-548a-5p, hsa-miR-4779, hsa-miR-103a-3p, hsa-miR-1277-5p, hsa-miR-6848-5p, hsa-miR-762, hsa-miR-6881-3p, hsa-miR-4716-3p, hsa-miR-609, hsa-miR-136-5p, hsa-miR-2278, hsa-miR-1281, hsa-miR-1825, hsa-miR-6733-5p, hsa-miR-1264, hsa-miR-605-3p, hsa-miR-186-5p, hsa-miR-20a-5p, hsa-miR-6874-3p, hsa-miR-518d-5p, hsa-miR-4469, hsa-miR-148b-5p, hsa-miR-127-5p, hsa-miR-6810-5p,
hsa-miR-367-3p, hsa-miR-7150, hsa-miR-2355-5p, hsa-miR-335-5p, hsa-miR-548b-3p, hsa-miR-6771-5p, hsa-miR-4768-3p, hsa-miR-130b-3p, hsa-miR-4441, hsa-miR-329-3p, hsa-miR-576-5p, hsa-miR-4667-3p, hsa-miR-891a-3p, hsa-miR-944, hsa-miR-1250-3p, hsa-miR-4458, hsa-miR-20b-5p, hsa-miR-6821-3p, hsa-miR-6505-5p, hsa-miR-5590-3p, hsa-miR-148b-3p, hsa-miR-383-3p, hsa-miR-4492, hsa-miR-6807-5p, hsa-miR-6883-5p,
hsa-miR-4784, hsa-let-7b-3p, hsa-miR-4789-3p, hsa-miR-4504, hsa-let-7b-5p, hsa-miR-4752, hsa-miR-3190-3p, hsa-miR-143-3p, hsa-miR-429, hsa-miR-548ah-5p, hsa-miR-516b-5p, hsa-miR-548t-5p, hsa-miR-519a-5p, hsa-miR-7843-3p, hsa-miR-6853-5p, hsa-miR-1262, hsa-miR-5695, hsa-miR-5702, hsa-miR-3622b-5p, hsa-miR-6504-5p, hsa-miR-548z, hsa-miR-6124, hsa-miR-761, hsa-miR-1470, hsa-miR-138-2-3p,
hsa-miR-548aq-5p, hsa-miR-5586-5p, hsa-miR-6857-5p, hsa-miR-518f-5p, hsa-miR-494-3p, hsa-miR-4680-3p, hsa-miR-6795-3p, hsa-miR-8485, hsa-miR-3664-3p, hsa-miR-4662a-5p, hsa-miR-205-3p, hsa-miR-766-3p, hsa-miR-6804-5p, hsa-miR-548bb-3p, hsa-miR-590-3p, hsa-miR-6826-3p, hsa-miR-548aa, hsa-miR-7-5p, hsa-miR-4688, hsa-miR-5698, hsa-miR-4796-3p, hsa-miR-4436b-5p, hsa-miR-4447, hsa-miR-6858-3p, hsa-miR-6747-5p,
hsa-miR-1293, hsa-miR-4301, hsa-miR-361-5p, hsa-miR-4763-3p, hsa-miR-5685, hsa-miR-5585-3p, hsa-miR-6862-5p, hsa-miR-1237-3p, hsa-let-7f-1-3p, hsa-miR-4284, hsa-miR-6856-5p, hsa-miR-1827, hsa-miR-519c-3p, hsa-miR-6761-5p, hsa-miR-1207-5p, hsa-miR-6794-5p, hsa-miR-6870-5p, hsa-miR-1299, hsa-miR-202-3p, hsa-miR-548d-3p, hsa-miR-5690, hsa-miR-92a-2-5p, hsa-miR-3196, hsa-miR-6745, hsa-miR-374a-5p,
hsa-miR-642a-5p, hsa-miR-369-3p, hsa-miR-3191-3p, hsa-miR-3184-3p, hsa-miR-3151-5p, hsa-miR-6749-3p, hsa-miR-6511a-5p, hsa-miR-106a-5p, hsa-miR-6847-5p, hsa-miR-8054, hsa-miR-637, hsa-miR-4487, hsa-let-7a-3p, hsa-miR-6754-5p, hsa-miR-4778-5p, hsa-miR-6743-5p, hsa-miR-149-3p, hsa-miR-6782-5p, hsa-miR-542-3p, hsa-miR-942-5p, hsa-miR-6833-3p, hsa-miR-4269, hsa-miR-6827-3p, hsa-miR-3143, hsa-miR-615-3p,
hsa-miR-6738-5p, hsa-miR-4786-3p, hsa-miR-5586-3p, hsa-miR-548bb-5p, hsa-miR-486-3p, hsa-miR-4747-5p, hsa-miR-374b-5p, hsa-miR-1909-3p, hsa-miR-2392, hsa-miR-3646, hsa-miR-4533, hsa-miR-520h, hsa-miR-3184-5p, hsa-miR-4722-5p, hsa-miR-3179, hsa-miR-380-3p, hsa-miR-92b-3p, hsa-miR-6846-5p, hsa-miR-4266, hsa-miR-548ae-5p, hsa-miR-603, hsa-miR-34a-5p, hsa-miR-4498, hsa-miR-4758-3p, hsa-miR-6797-5p,
hsa-miR-4751, hsa-miR-378a-5p, hsa-miR-5571-3p, hsa-miR-6742-3p, hsa-miR-7851-3p, hsa-miR-4539, hsa-miR-519c-5p, hsa-miR-96-5p, hsa-miR-3201, hsa-miR-658, hsa-miR-4700-5p, hsa-miR-4666a-3p, hsa-miR-4653-5p, hsa-miR-33a-5p, hsa-miR-651-5p, hsa-miR-3120-3p, hsa-miR-4302, hsa-miR-4495, hsa-let-7i-5p, hsa-miR-7974, hsa-miR-4685-3p, hsa-miR-1273h-5p, hsa-miR-106b-5p, hsa-miR-7111-5p, hsa-miR-3192-5p,
hsa-miR-1236-5p, hsa-miR-483-3p, hsa-miR-4664-5p, hsa-miR-7160-5p, hsa-miR-1271-5p, hsa-miR-6876-5p, hsa-miR-4777-5p, hsa-miR-1238-3p, hsa-miR-1226-5p, hsa-miR-2110, hsa-miR-3689c, hsa-miR-6747-3p, hsa-let-7a-5p, hsa-miR-7977, hsa-miR-6515-3p, hsa-miR-548au-5p, hsa-miR-6779-5p, hsa-miR-4801, hsa-miR-3180-3p, hsa-miR-6742-5p, hsa-miR-3940-3p, hsa-miR-6868-3p, hsa-miR-660-3p, hsa-miR-300, hsa-miR-551b-5p,
hsa-miR-203b-3p, hsa-miR-3915, hsa-miR-6746-5p, hsa-miR-4691-5p, hsa-miR-3189-5p, hsa-miR-3202, hsa-miR-4668-5p, hsa-miR-28-3p, hsa-miR-181a-5p, hsa-miR-4251, hsa-miR-887-5p, hsa-miR-6792-3p, hsa-miR-3662, hsa-miR-6720-5p, hsa-miR-548ar-5p, hsa-miR-133a-3p, hsa-miR-548h-3p, hsa-miR-548am-5p, hsa-miR-215-5p, hsa-miR-2467-3p, hsa-miR-4291, hsa-miR-8079, hsa-miR-6165, hsa-miR-1234-3p, hsa-miR-491-5p,
hsa-miR-4433b-3p, hsa-miR-219a-2-3p, hsa-miR-4476, hsa-miR-7110-3p, hsa-miR-6722-3p, hsa-miR-195-5p, hsa-miR-4645-5p, hsa-miR-4782-5p, hsa-miR-23b-3p, hsa-miR-4692, hsa-miR-548ab, hsa-miR-4524b-5p, hsa-miR-3686, hsa-miR-6836-5p, hsa-miR-6861-3p, hsa-miR-4433a-3p, hsa-miR-523-5p, hsa-miR-200c-3p, hsa-miR-4789-5p, hsa-miR-518e-5p, hsa-miR-1321, hsa-miR-8062, hsa-miR-200b-3p, hsa-miR-30c-2-3p, hsa-miR-449a,
hsa-miR-519b-3p, hsa-miR-192-3p, hsa-miR-5692c, hsa-miR-6893-5p, hsa-miR-885-3p, hsa-miR-3064-5p, hsa-miR-25-5p, hsa-miR-3942-5p, hsa-miR-4649-3p, hsa-miR-15b-5p, hsa-miR-7854-3p, hsa-miR-3614-5p, hsa-miR-3156-3p, hsa-miR-6873-3p, hsa-miR-6128, hsa-miR-4687-3p, hsa-miR-650, hsa-miR-181d-5p, hsa-miR-1236-3p, hsa-miR-6833-5p, hsa-miR-6790-3p, hsa-miR-363-3p, hsa-miR-8067, hsa-miR-4728-5p, hsa-miR-519a-3p,
hsa-miR-371b-3p, hsa-miR-4723-5p, hsa-let-7f-5p, hsa-miR-151a-5p, hsa-miR-3681-3p, hsa-miR-6511b-5p, hsa-miR-548d-5p, hsa-miR-4699-5p, hsa-miR-146a-3p, hsa-miR-548o-5p, hsa-miR-1261, hsa-miR-515-5p, hsa-miR-4263, hsa-miR-4639-5p, hsa-miR-3649, hsa-miR-1910-3p, hsa-miR-105-5p, hsa-miR-6508-5p, hsa-miR-4742-5p, hsa-miR-548as-5p, hsa-miR-4519, hsa-miR-6785-5p, hsa-miR-377-3p, hsa-miR-6856-3p, hsa-miR-522-5p,
hsa-miR-5001-5p, hsa-miR-4689, hsa-miR-4770, hsa-miR-142-5p, hsa-miR-6816-5p, hsa-miR-3609, hsa-miR-190a-3p, hsa-miR-93-5p, hsa-miR-6832-5p, hsa-miR-26b-3p, hsa-miR-424-5p, hsa-miR-1193, hsa-miR-611, hsa-miR-4708-5p, hsa-miR-3921, hsa-miR-6780a-5p, hsa-miR-4709-3p, hsa-miR-1228-3p, hsa-miR-6831-3p, hsa-miR-1248

microRNA set: protein phosphatase 1 binding (GO:0008157)
